# Prp19 complex

Organism: Macaca mulatta
Source: Gene Ontology annotations
Aspect: cellular component
Evidence codes: IBA biological aspect of ancestor; IEA electronic annotation

A protein complex consisting of Prp19 and associated proteins that is involved in the transition from the precatalytic spliceosome to the activated form that catalyzes step 1 of splicing, and which remains associated with the spliceosome through the second catalytic step. It is widely conserved, found in both yeast and mammals, though the exact composition varies. In S. cerevisiae, it contains Prp19p, Ntc20p, Snt309p, Isy1p, Syf2p, Cwc2p, Prp46p, Clf1p, Cef1p, and Syf1p.

Genes annotated directly (8):
- CWC15 (CWC15 spliceosome associated protein homolog): part of, IEA
- U2AF2 (U2 small nuclear RNA auxiliary factor 2): colocalizes with, IEA
- BCAS2 (BCAS2 pre-mRNA processing factor): part of, IBA; IEA
- CTNNBL1 (catenin beta like 1): part of, IEA; IBA
- HSPA8 (heat shock protein family A (Hsp70) member 8): part of, IEA
- PRPF19 (pre-mRNA processing factor 19): part of, IEA
- CDC5L (cell division cycle 5 like): part of, IEA; IBA
- PLRG1 (pleiotropic regulator 1): part of, IBA; IEA

Genes annotated directly: part of, IBA (4):
CRNKL1, XAB2, ISY1, SYF2

Identifier: GO:0000974
Parent terms: is a protein-containing complex
